GO term: positive regulation of somatostatin secretion
Species: Homo sapiens
Database: Gene Ontology annotations
Description: Any process that increases the rate, frequency, extent of the regulated release of somatostatin from secretory granules in the D cells of the pancreas.
Identifier: GO:0090274
Parent terms: is a regulation of somatostatin secretion; is a positive regulation of peptide hormone secretion
Regulates: positively regulates somatostatin secretion
Aspect: biological process
Evidence codes: IBA biological aspect of ancestor; IEA electronic annotation

Genes annotated directly (1):
- SCT (secretin): involved in, IBA; IEA
